Organism: Homo sapiens
Source: Alliance of Genome Resources disease annotations
Evidence codes: IAGP association of genotype and phenotype; IEA electronic annotation

Associated genes (1):
- HNF1A (HNF1 homeobox A): implicated via orthology, IEA based on Hnf1a (Mmu) | implicated, IAGP

Disease: maturity-onset diabetes of the young type 3
A maturity-onset diabetes of the young that has material basis in mutation in the HNF1A gene on chromosome 12q24.31.
Identifier: DOID:0111102
Synonyms: MODY3; MODY, Type 3
Parent terms: is a maturity-onset diabetes of the young
